# ZBTB34 (zinc finger and BTB domain containing 34)

Organism: Homo sapiens
Source: ChEA3 tissue library, lung
Content: genes co-expressed with the factor in samples of this tissue

Co-expressed genes (300):
GUCY1B1, SH3BGRL2, PRKAR2B, DNM3, P2RY12, MFAP3L, XK, MOB1B, RNF11, MTURN, GNAZ, TAL1, TUBB1, ITGB3, SNN, MORC1, DAPP1, RGS18, PPM1A, RRM2P3, AKAP19, SELP, CXCR2P1, EGF, TLK1,
CAVIN2, ARL15, CNST, ELOVL7, RP3-370M22.8, MED12L, ZNF185, HEMGN, CCDC175, STON2, LIMS1, MPIG6B, GP1BA, AVPR1A, RSPH14, MPL, ARHGAP6, PGBD4P1, RP11-578F21.9, GLYATL1P1, MINDY1, CHRNA2, SLFN14, CTDSPL, GP5,
EFHC2, RP11-142C4.5, LGALSL, GLYATL1P2, PPBPP2, P2RX1, RGS6, SNAP23, PF4, SLC8A3, HBQ1, GASK1A, CR1L, ALOX12, GFI1B, PCGF5, FAXDC2, PTGS1, KIF2A, TRIM58, CPNE5, AL356053.1, RP11-1180F24.1, ENKUR, MLH3,
ITGA2B, PTP4A2P2, TLR5, CDC14B, TSPAN18, TNNC2, CMTM5, RUFY1, BANK1, F13A1, TSPAN33, FRMD3, SH3BGRL, GUCY1A1, BEND2, HACD4, NFE2, ANKRD55, TM6SF1, PRUNE1, KIF28P, AC007906.1, SNCA, SLC24A3, SSX2IP,
TRIM40, DYTN, GRB14, PLA2G12A, MTFR1L, RBPMS2, E2F6P4, GSTA6P, DMTN, GNG8, PVALB, EHD3, DDX11L16, ANK1, PGRMC1, MPP1, METTL21EP, AP000705.8, NAT8B, TMCC2, GIPC3, AGBL5, CDH20, AC006116.27, MAP3K7CL,
DDX11L2, ANO6, MTPN, DDX11L1, TPT1P4, LOXHD1, CABP5, RMND5A, VWA8, MMD, ARHGAP18, GGTA1P, RP11-632K20.7, LAMP5, ZNF438, MYZAP, RGS10, MAX, RAB4A, PARVB, RIOK3, GCOM1, CFAP161, ENDOD1, LY6G6E,
PIP4P2, JAM3, RP11-798K23.5, ZNF271P, TDRP, LSMEM1, NT5M, SLC18A2, MARCHF2, PXT1, RP11-719K4.7, ACRBP, GNG11, RP11-550F7.1, GCSAML, TMEM140, CLEC1B, TTC33, DDX11L5, XPNPEP1, GP6, WHAMMP2, CA2, PLEKHA8P1, TSPAN2,
EFCAB13, MIR1199, PSTPIP2, MYOM1, GPR55, NCOA4, LY6G6F, DCLRE1A, THEM5, GMPR, LYPLAL1, LOXL3, ACCSL, TMEM185A, TMEM91, PPBP, CCT6A3P, DUSP22, MTRNR2L7, GATA1, LEPROT, PCP2, PCNP, PCYT1B, RHOBTB1,
SCGB1C2, RAB37, AQP10, PIP4K2A, VN1R110P, LANCL3, ASS1P1, SVIP, TMEM40, RYBP, SCGB1C1, H2BC21, ATL1, RP11-142C4.4, BTK, GRAP2, ACER2, CETP, ATE1, PF4V1, SPX, NT5C3A, DDX11L9, SKAP2, LGALS12,
TRBV7-5, ZMYND12, LIPC, SEPTIN5, OR2W3, SCLT1, WDR44, NCBP2L, PDE6H, ANKDD1B, OST4, TXNL4B, TREML1, VAMP7, CMTM2, PADI4, STMP1, XXBAC-BPG32J3.20, WASF3, RAB27B, RP11-578C11.2, TRAPPC2, MTRF1L, RP1-34B20.4, AC006116.22,
ANO2, SMIM5, RAB31, SMIM3, CLCN4, ACSBG1, DGKG, OR2B6, BMP6, AC093616.4, TUBA8, ZNF542P, MFSD1, TBXA2R, RAB11A, SBSPON, LRRC37A16P, SH3TC2, GLYATL1, KCND3, RAB6B, CEP162, MSANTD3-TMEFF1, CAMTA1, NLK,
EMC3, INKA1, LY6G6D, PTPN18, SEC14L5, RSU1, PBLD, NIPSNAP3B, H1-6, ESAM, HTR2A, ST8SIA6, MFSD2B, NDUFAF4P3, RAP2B, SECISBP2, OSBP2, MBNL3, NIFKP3, CKLF-CMTM1, DIMT1, GLYATL2, PHKB, PELI2, MTHFD2L
